Organism: Homo sapiens
Source: Harmonizome dataset DisGeNET Gene-Disease Associations
Set type: disease
Association: gene-disease associations curated from genetic association studies
Measurement: genetic association by data aggregation from genome-wide association and other genetic association studies

Genes (76):
SEPTIN7, IL16, EGF, BMPR1A, GALNT12, POLE, SI, CD36, BRAF, PTEN, PML, MLH3, EPHB2, GREM1, SCG5, MBTPS2, ALK, S100A10, NUDT1, CDX2, WNT5A, RNF43, NR3C2, APC, CHEK1,
EBI3, HMGA1, CUX1, KRAS, NOS2, ADRB2, NT5C2, MLH1, SLC25A21, POLQ, UNC5C, CCND1, ODC1, HLA-DRB1, FAP, PTGS2, FOCAD, FMN1, BUB1, STK11, MRC1, POLD1, CDKN2A, DNAJC3, HLTF,
MSH3, MCM9, TSLP, POLE4, MTOR, MUTYH, IL10, BUB3, NTHL1, AXIN2, SMAD4, STAG1, ARL6IP5, AFAP1, OGG1, TP53, PAK1, CCL5, ARSA, CTNNB1, JAK1, MSH2, FMO3, HDAC3, PMS2,
MSH6

Gene set: Multiple Polyps
Link: https://www.disgenet.org/browser/0/1/0/C0334108
